Gene list: HP_RECURRENT_CUTANEOUS_FUNGAL_INFECTIONS
Species: Homo sapiens
Database: MSigDB 2026.2.Hs, Human Phenotype Ontology
Description: Recurrent cutaneous fungal infections. Increased susceptibility to cutaneous fungal infections as manifested by recurrent episodes of cutaneous fungal infections. []
Exact source: HP:0011370

Members (68):
- ADA (adenosine deaminase)
- AIRE (autoimmune regulator)
- AP3B1 (adaptor related protein complex 3 subunit beta 1)
- ATRX (ATRX chromatin remodeler)
- BRAF (B-Raf proto-oncogene, serine/threonine kinase)
- CARD9 (caspase recruitment domain family member 9)
- CARMIL2 (capping protein regulator and myosin 1 linker 2)
- CD247 (CD247 molecule)
- CD3D (CD3 delta subunit of T-cell receptor complex)
- CD3E (CD3 epsilon subunit of T-cell receptor complex)
- CD3G (CD3 gamma subunit of T-cell receptor complex)
- CD40LG (CD40 ligand)
- CDH23 (cadherin related 23)
- CIITA (class II major histocompatibility complex transactivator)
- CLEC7A (C-type lectin domain containing 7A)
- COPZ1 (coat protein complex I subunit zeta 1)
- CORO1A (coronin 1A)
- DCLRE1C (DNA cross-link repair 1C)
- DOCK2 (dedicator of cytokinesis 2)
- EPG5 (ectopic P-granules 5 autophagy tethering factor)
- FOXN1 (forkhead box N1)
- GJB2 (gap junction protein beta 2)
- GJB6 (gap junction protein beta 6)
- IKBKB (inhibitor of nuclear factor kappa B kinase subunit beta)
- IKBKG (inhibitor of nuclear factor kappa B kinase regulatory subunit gamma)
- IKZF2 (IKAROS family zinc finger 2)
- IL17F (interleukin 17F)
- IL17RA (interleukin 17 receptor A)
- IL17RC (interleukin 17 receptor C)
- IL2RA (interleukin 2 receptor subunit alpha)
- IL2RG (interleukin 2 receptor subunit gamma)
- IL6ST (interleukin 6 cytokine family signal transducer)
- IL7R (interleukin 7 receptor)
- ITGB2 (integrin subunit beta 2)
- ITPR3 (inositol 1,4,5-trisphosphate receptor type 3)
- JAK3 (Janus kinase 3)
- KNSTRN (kinetochore localized astrin (SPAG5) binding protein)
- LCK (LCK proto-oncogene, Src family tyrosine kinase)
- MAN2B2 (mannosidase alpha class 2B member 2)
- MAP3K14 (mitogen-activated protein kinase kinase kinase 14)
- MVK (mevalonate kinase)
- NCF2 (neutrophil cytosolic factor 2)
- NFKBIA (NFKB inhibitor alpha)
- NR3C1 (nuclear receptor subfamily 3 group C member 1)
- PGM3 (phosphoglucomutase 3)
- PIK3CD (phosphatidylinositol-4,5-bisphosphate 3-kinase catalytic subunit delta)
- PIK3R1 (phosphoinositide-3-kinase regulatory subunit 1)
- RAG1 (recombination activating 1)
- RAG2 (recombination activating 2)
- RFX5 (regulatory factor X5)
- RFXANK (regulatory factor X associated ankyrin containing protein)
- RFXAP (regulatory factor X associated protein)
- RORC (RAR related orphan receptor C)
- SP110 (SP110 nuclear body protein)
- SREBF1 (sterol regulatory element binding transcription factor 1)
- STAT1 (signal transducer and activator of transcription 1)
- STAT3 (signal transducer and activator of transcription 3)
- STK4 (serine/threonine kinase 4)
- TFRC (transferrin receptor)
- TLR8 (toll like receptor 8)
- TP53 (tumor protein p53)
- TRAC (T cell receptor alpha constant)
- TRAF3IP2 (TRAF3 interacting protein 2)
- USP48 (ubiquitin specific peptidase 48)
- USP8 (ubiquitin specific peptidase 8)
- WDR1 (WD repeat domain 1)
- ZAP70 (zeta chain of T cell receptor associated protein kinase 70)
- ZNF341 (zinc finger protein 341)
